motor neuron(WBbt:0005409)
Caenorhabditis elegans, WormEnrichr library Anatomic Associations WormBase 2018

Set type: genes associated with an anatomical structure

Genes (453):
ret-1, glb-33, snt-1, lite-1, phip-1, plx-1, exc-7, dsh-1, nhr-60, vang-1, nhr-67, ebax-1, lin-14, nra-4, kal-1, ceh-17, rig-4, sams-5, unc-14, glb-20, lim-6, seb-3, trpa-1, goa-1, rig-1,
tbx-2, ceh-16, unc-77, csk-1, wdr-5.1, egl-18, ddr-2, F21D12.3, vab-7, ari-1.1, prkl-1, eel-1, tig-2, ced-10, sox-2, cdh-4, tax-6, egl-19, ife-4, hst-2, gar-2, angl-1, ntr-2, unc-63, gpr-158,
flp-22, hst-6, ins-4, glb-1, dhc-3, rep-1, sem-2, daf-1, ins-7, lgc-35, nlp-1, tiam-1, sng-1, exp-1, egl-6, twk-30, ins-10, ags-3, ins-28, nfki-1, gar-3, ins-12, ins-35, unc-41, mps-3,
dmsr-1, tdc-1, dkf-2, cank-26, aqp-6, irx-1, calu-2, nlp-13, gcy-13, flp-1, gcn-1, flp-10, cle-1, ins-11, ahr-1, nck-1, tor-2, clh-3, hlh-3, pik-1, hmr-1, mapk-15, dop-5, cho-1, unc-3,
hbl-1, nssp-84, ins-17, glr-4, lin-29, lgc-46, jmjd-3.1, magi-1, egl-43, hst-3.1, ref-2, nlp-9, mab-5, sto-4, sptf-3, ser-7, glb-13, abi-1, unc-17, nlp-21, unc-6, unc-76, che-7, F08G12.1, ric-19,
plr-1, lin-17, egl-21, his-9, myrf-1, hlh-14, vab-15, C35E7.11, egl-36, daf-9, lgc-57, unc-8, madf-10, unc-69, gsa-1, dpy-18, atg-13, egl-1, elpc-1, flp-17, ins-5, rig-5, lgc-53, ric-7, zag-1,
srab-12, rskd-1, ins-9, pag-3, acr-12, lury-1, ppm-2, syg-1, kvs-4, flp-7, ins-8, zig-5, ptl-1, arrd-17, nlp-15, gon-1, enu-3.1, lgc-58, glb-14, ctbp-1, pxf-1, madd-2, ceh-2, ceh-24, F55C12.4,
ant-1.3, add-1, dop-6, mod-1, ptc-3, vem-1, abts-1, sra-11, kvs-1, F32D8.15, tcl-2, rig-3, inx-3, ceh-10, lin-2, ins-16, hlh-16, mig-2, lin-39, unc-9, efl-3, nanp-1, ins-14, acr-15, fntb-1,
zyg-8, ida-1, npr-1, mau-2, puf-9, snf-11, gst-1, sel-10, unc-103, nlp-11, unc-55, uev-1, nhr-22, ncs-1, kcc-2, ilcr-2, unc-108, F47B8.3, golg-2, slt-1, glr-1, hyl-1, inx-13, pak-1, itr-1,
ace-4, unc-32, trxr-1, rsbp-1, srab-4, ace-2, sax-7, mir-124, cwn-1, flp-19, alr-1, nhx-5, egl-46, ccdc-149, xrn-2, sphk-1, amx-2, pdf-1, mab-21, ant-1.4, ins-18, egl-5, nlg-1, acr-5, madd-4,
ser-1, aho-3, arr-1, gpa-2, gbb-1, unc-46, ncr-1, mnm-2, vab-8, efn-2, bicd-1, mbl-1, twk-7, kin-20, mab-23, acr-16, acr-2, elp-1, unc-58, rig-6, lin-4, top-1, cat-1, coq-8, cwn-2,
inx-18, ser-2, mgl-1, vav-1, flp-13, ceh-13, nhr-84, ins-26, paqr-2, eat-20, ins-36, inx-10, pnc-1, lgc-55, npr-4, cca-1, flp-21, ins-13, egl-44, unc-4, fmi-1, crml-1, crim-1, egl-4, glr-2,
ncam-1, inx-14, itsn-1, msi-1, unc-25, riok-1, ins-25, unc-53, unc-30, acr-14, ast-1, unc-73, eat-4, qui-1, gei-8, nra-2, daf-28, tph-1, zig-4, sem-4, mig-10, aqp-5, unc-2, ntc-1, flp-18,
mrp-7, C10C6.7, dop-2, aak-2, blos-1, ilys-4, sqr-1, mec-12, ceh-14, flp-3, hum-2, unc-129, egl-47, smp-1, avr-15, gpla-1, tba-6, sra-36, che-2, cysl-1, cam-1, otub-1, cdh-3, ten-1, ceh-28,
lys-1, acc-4, agr-1, del-1, elpc-3, glb-9, lim-7, sox-3, hpk-1, unc-7, tbb-4, pdf-2, ilcr-1, unc-5, unc-36, baz-2, sdn-1, ceh-12, ace-3, unc-42, mir-48, abcf-3, ins-1, tba-1, poml-1,
inx-5, ins-38, nlp-3, nhr-62, cog-1, rpy-1, mig-13, set-2, smf-3, ins-15, pdfr-1, dbl-1, unc-51, glr-5, unc-86, ceh-20, ceh-34, syg-2, bnc-1, nlp-7, cex-1, ins-3, flp-11, cfi-1, tab-1,
oig-1, egl-17, wrk-1, casy-1, unc-47, lin-11, mab-9, nid-1, cpx-1, rsy-1, trp-1, mig-1, lim-4, mpz-1, inx-12, ulp-4, src-1, dop-4, lin-52, flp-12, mec-6, sec-24.2, dkf-1, flp-5, unc-40,
glr-8, gpa-1, flp-2, deg-3, hda-4, eat-16, irk-1, frpr-18, nmr-1, grk-2, fax-1, acc-1, nhr-50, kpc-1, mom-2, gbas-1, inx-7, deg-1, nlp-6, igcm-1, lev-8, eor-2, nkat-1, lad-2, ptps-1,
bas-1, unc-38, tsp-7
